Organism: Saccharomyces cerevisiae S288C
Source: Saccharomyces Genome Database phenotype annotations

Genes whose perturbation gives this phenotype (1):
- CDC60 (leucine--tRNA ligase CDC60): gain of function, classical genetics PMID:22424774

Phenotype: resistance to chemicals: increased (1-hydroxy-2,1-benzoxaborole)
Parent terms: is a resistance to chemicals: increased
